ZNF215 (zinc finger protein 215)
Homo sapiens, ChEA3 tissue library, retina

Content: genes co-expressed with the factor in samples of this tissue

Co-expressed genes (300):
CFAP20DC, FANCD2, CCDC150, PLEKHA8P1, TEX10, TTL, NME6, TSSC2, ACSBG1, XKR5, ESCO2, ADAT2, CENPL, MTBP, HNRNPA1P14, HMGN2P46, CCNB3P1, C3orf49, GINS3, ATG10, LLPH, TRNT1, ZNF169, RAD51B, RP11-64D22.1,
GNL2, CD160, AKR7L, TTC16, WDR12, MTERF1, NBPF3, PAXIP1, XRCC2, FAAP24, CARINH, WTAPP1, RNASEH2B, DRC12, PPHLN1, TTF2, FABP2, RP11-99A14.1, AGBL2, SLC22A20P, SKA1, ADGRE1, METTL8, ZBP1, CYP1A2,
OAZ3, RP11-308D16.2, SFXN2, ZG16, CLEC2D, SCART1, CCDC38, POLR2J2, RP11-705C15.2, AP003068.18, WDR3, ORC2, CENPK, SYT15, RP11-483G21.3, SPATA33, MRPL3, LILRA6, SIGLEC15, GTSF1, ZNF621, TSEN15, RBM28, P2RX5-TAX1BP3, MTAP,
CNTNAP3B, FCHSD1, RP11-229P13.2, METTL15, DEPDC4, FAM111B, SRGAP2C, LRRD1, LTO1, CELP, LIN28A, EEF1AKMT3, CFAP74, AL365202.1, BMS1P4, PTGIR, CEP170P1, C4orf17, IARS2P1, F2RL3, SPATA21, MOGAT3, MMS22L, PRDM14, CENPM,
GTF2IP13, RILPL2, CTD-2369P2.10, RP11-428G5.7, INIP, SLCO4C1, ACTG1P9, TMPRSS11B, MSH5, LAT, NEU3, SPDYE9, P2RX4, ESYT3, B3GNT5, TBC1D7, GBP5, TECRL, AMD1P4, EMC3-AS1, DYDC2, EEF1E1, ZCCHC4, DUSP11, CATIP,
SLC22A25, LCN15, SERPINA10, POU5F2, AC007040.11, UGGT1, ANKUB1, ANAPC7, RP11-551L14.4, CLLU1, TEX35, CHEK1, PFN1P2, DNTTIP2, ACBD7, SLC25A40, AC063976.7, DGKH, DNAJC10, DLEC1, CD6, PLG, SCLY, NUCLEOLINP1, COA1,
ESR2, A1BG, EP400P1, CYP20A1, FBXL18, CLDN18, RP11-465B22.3, ANKMY1, CASP16P, BNIP3P28, DEPDC1B, ATP6V1G1P7, ZNF273, PKD2L2, ANKRD18B, GK5, RP11-147I3.1, CEP152, FBXW12, EFCAB5, DELEC1, ZNF90P1, AGMAT, DLEU1, RP11-762H8.2,
ZNF7, CHAF1B, ANKRD20A5P, KNTC1, PGBD2, RTKN2, CHEK2, AL354822.1, SLC37A2, RP11-2I17.1, SLC25A34, FAM9C, AC010287.1, DNAH11, ORC6, RHEX, FBXO43, NMNAT1, IZUMO1, ARHGEF38, FER1L5, C6orf163, TSEN2, KLB, POC1B,
SPRYD4, NUP43, RP5-1198O20.5, PUS7L, ZNF850, NBPF9, TPTE2P2, GVQW1, RP11-15J10.8, SPDYE10, SPA17, GP6, ST3GAL6, COA7, TERB2, RP11-648O15.1, KLRG1, AC008914.1, ZBTB8A, EFCAB10, RAD51D, PTPRVP, RP11-58E21.1, TIPE1, SLC5A9,
MRPS5, PSMB9, ENPP7P8, ASPA, ZIK1P1, CLEC4E, CASP8, MITD1, DBF4B, MSANTD1, SRD5A1, FCRLA, CDK4P1, CFAP299, ZNF969P, IGFL2, ASZ1, NLN, CDHR3, ZNF26, AUNIP, RP4-701O16.5, SUCLG2P4, ZC3H12D, TMPRSS12,
AL645728.1, TNFRSF13C, RP11-44F14.1, AC010980.2, GBP6, SGO1, AGO2, ZPR1, ERN2, SENP1, SRGAP2B, PLET1, METTL21A, HCAR1, RP11-203I2.2, LDHAL6CP, RP11-15G8.1, ARHGEF39, RP11-381O7.3, CTSC, INSL6, AC010886.2, RP11-503N18.5, RP11-484L7.2, PRXL2C,
C4BPA, CTD-2521M24.4, OSCAR, FUT2, STAG3L3, RP11-10O17.1, TRIM73, IL15, RP11-453N18.1, ACP7, SLC35D4, RPLP0P2, OR4F3, TRPM4, ZNF321P, CPN2, C2orf92, C9orf85, RP11-646I6.3, RP11-753G20.2, CTRC, RP11-613M10.9, PCDHB1, AC104304.4, CDKL1
